# rno-miR-6314

Organism: Rattus norvegicus
Source: miRDB v6.0
Method: targets predicted by MirTarget, scored from 50 to 100; a score above 80 is most likely real

Predicted targets, score 80 to 90 (45):
- Asb6 (ankyrin repeat and SOCS box-containing 6)
- Mal2 (mal, T-cell differentiation protein 2)
- Cul2 (cullin 2)
- Disp2 (dispatched RND transporter family member 2)
- Scn3a (sodium voltage-gated channel alpha subunit 3)
- Insig1 (insulin induced gene 1)
- Thada (THADA, armadillo repeat containing)
- Miip (migration and invasion inhibitory protein)
- Scn1a (sodium voltage-gated channel alpha subunit 1)
- Mapk8ip1 (mitogen-activated protein kinase 8 interacting protein 1)
- Exo1 (exonuclease 1)
- Ammecr1l (AMMECR1 like)
- Sell (selectin L)
- Prtg (protogenin)
- Camk2d (calcium/calmodulin-dependent protein kinase II delta)
- Cd164 (CD164 molecule)
- Psen2 (presenilin 2)
- Rreb1 (ras responsive element binding protein 1)
- Mypn (myopalladin)
- Plekhm2 (pleckstrin homology and RUN domain containing M2)
- Bco2 (beta-carotene oxygenase 2)
- Fpgs (folylpolyglutamate synthase)
- Smpd3 (sphingomyelin phosphodiesterase 3)
- Slc10a3 (solute carrier family 10, member 3)
- Osbpl8 (oxysterol binding protein-like 8)
- Sel1l (SEL1L adaptor subunit of SYVN1 ubiquitin ligase)
- Dars1 (aspartyl-tRNA synthetase 1)
- Dhx36 (DEAH-box helicase 36)
- Clic5 (CLIC family member 5)
- Fzd4 (frizzled class receptor 4)
- Ccnk (cyclin K)
- Osbpl7 (oxysterol binding protein-like 7)
- Rab9b (RAB9B, member RAS oncogene family)
- Rffl (ring finger and FYVE-like domain containing E3 ubiquitin protein ligase)
- Kif16b (kinesin family member 16B)
- Scn2a (sodium voltage-gated channel alpha subunit 2)
- Ptpro (protein tyrosine phosphatase, receptor type, O)
- Cdc42bpb (CDC42 binding protein kinase beta)
- Robo2 (roundabout guidance receptor 2)
- Tut4 (terminal uridylyl transferase 4)
- Mitf (melanocyte inducing transcription factor)
- Ube2ql1 (ubiquitin conjugating enzyme E2 QL1)
- Nus1 (NUS1 dehydrodolichyl diphosphate synthase subunit)
- Dusp10 (dual specificity phosphatase 10)
- Slc18a3 (solute carrier family 18 member A3)

Predicted targets, score 90 to 100 (24):
Frs2, Ppl, Cldnd1, Jmjd1c, Hoxd3, Gria3, Pard3, Sec14l4, Luc7l2, Vamp3, Homer1, Xpo4, Gsn, Myo18a, Tcf7l2, Edrf1, Ctdsp1, Srpra, Cxcl2, Vat1, Samd12, Slco2b1, Atpaf1, Ascc2
